# 2-Butanol

Organism: Homo sapiens
Source: DSigDB
Evidence: text mining of abstracts

Genes named with it (1):
- AKR1B1 (aldo-keto reductase family 1 member B): PMID 23001413, 24078128, 25054226, 23645073, 23760499
